Gene list: PMC5291205-srep41905-s3.xlsx-LPS Datasets gmx-Unnamed 1 IRF6
Species: Homo sapiens
Database: Enrichr library Rummagene transcription factors
Study: PMC5291205
Set type: gene sets mined from supplementary tables of open-access papers
Resource: https://rummagene.com/

Genes (18):
NHERF4, LDB2, EXOC3L2, FRMPD3, TEK, HSPA1A, CCK, SUCNR1, SLITRK6, EDNRB, AMH, RASGRP3, HEY1, SERPINI1, KLHL14, DUSP9, TUFT1, TMEM26
